ML086 Analog
Homo sapiens, Probes & Drugs

Targets (20):
- ALDH1A1 (aldehyde dehydrogenase 1 family member A1): biochemical pActivity 5.65
- ALOX12 (arachidonate 12-lipoxygenase, 12S type): biochemical pActivity 5.5
- ALOX15 (arachidonate 15-lipoxygenase): biochemical pActivity 6.3
- FBXO3 (F-box protein 3): biochemical pActivity 5.0
- FFP: biochemical pActivity 5.8
- HPGD (15-hydroxyprostaglandin dehydrogenase): biochemical pActivity 6.0
- HSD17B10 (hydroxysteroid 17-beta dehydrogenase 10): biochemical pActivity 6.3
- HTT (huntingtin): biochemical pActivity 4.65
- IDE (insulin degrading enzyme): cellular pActivity 5.39
- KDM4E (lysine demethylase 4E): biochemical pActivity 4.95
- KMT2A (lysine methyltransferase 2A): biochemical pActivity 5.0
- LEF: biochemical pActivity 7.0
- LMNA (lamin A/C): biochemical pActivity 4.5
- M18AAP: biochemical pActivity 5.37
- MAPT (microtubule associated protein tau): biochemical pActivity 4.65
- MEN1 (menin 1): biochemical pActivity 5.0
- MPI (mannose phosphate isomerase): biochemical pActivity 5.51
- PHOSPHO1 (phosphoethanolamine/phosphocholine phosphatase 1): biochemical pActivity 5.75
- PKM (pyruvate kinase M1/2): biochemical pActivity 6.45
- PMM2 (phosphomannomutase 2): biochemical pActivity 4.9
